retinitis pigmentosa 11
Mus musculus, Alliance of Genome Resources disease annotations

A retinitis pigmentosa that has material basis in mutation in the PRPF31 gene on chromosome 19q13.

Identifier: DOID:0110408
Synonyms: PRPF31-related condition; PRPF31-RELATED DISORDERS; RP11
Parent terms: is a autosomal dominant disease; is a retinitis pigmentosa
Evidence codes: IEA electronic annotation; TAS traceable author statement

Associated genes (1):
- Prpf31 (pre-mRNA processing factor 31): implicated via orthology, IEA based on PRPF31 (Hsa), Prp31 (Dme), prp-31 (Cel) | implicated, TAS (Prpf31<tm1.1Bha>) PMID:20811066

Shown not to apply (1):
- Prpf31 : not implicated, TAS (Prpf31<tm1Bha>) PMID:19578015
